Organism: Homo sapiens
Source: ChEA3 tissue library, prostate
Content: genes co-expressed with the factor in samples of this tissue

Co-expressed genes (300):
OR2G3, OR2AG2, GDPD4, RP11-421K23.1, RP11-167N4.5, IFIT6P, FARSBP1, GPR32, DEFB108B, OIT3, RP11-226L15.1, CYP11B1, KCNK18, RPS24P14, AKR1B1P2, AC107081.1, RP11-114G11.3, RP11-428P16.3, TCHHL1, H2AZP4, IMMP1LP1, RP11-182N22.7, RP11-366L18.1, CTD-2218G20.1, OR2T29,
H3P38, OR2T5, RP11-570G20.1, APOBEC4, RAG2, HNRNPA1P40, RP11-524O24.2, SLC22A24, SNX18P10, RP11-351O1.4, RP11-338O1.3, TEX13D, KLF17, RPS3AP39, OR52A5, OR13I1P, NCAN, ZNF101P1, OR2AT2P, BPIFA3, RP11-428P16.2, BPIFB6, R3HDML, OR7E15P, MTND5P17,
NRBF2P4, RP11-208P4.1, OR52W1, HMGB4, CD46P1, SLC22A8, HNRNPRP1, OR2G6, SLC22A6, OR2W5, ARGFXP1, C11orf40, RP11-146F11.2, OR52J3, OR51A4, CLEC4G, RP11-611O2.2, RP11-807H22.5, RP11-288C17.1, OR52K2, NMNAT1P2, RP11-293B7.1, KCNA4, RP11-244H18.4, GVINP2,
OR7E117P, RP11-959F10.5, CCND2P1, SLC1A2, SNRPGP19, RP11-179H18.8, OR5G1P, AC090625.1, OR5P2, ART1, OR52A4P, USH2A, SLC25A18P1, RP11-170L9.1, AC026185.1, RP11-20E23.1, SNRPCP14, BNIP3P33, RP11-467I20.5, RP4-562D20.2, FSHB, ARL6IP1P3, OR52I2, FXYD6P2, RP11-959F10.4,
OR9H1, RP11-309P22.1, OR14I1, OR51I1, MFRP, RP11-330C7.4, RP11-377K22.2, LIPN, HSPD1P14, CALCP, CYCSP28, AP006294.2, KRT8P51, SAR1AP3, CROCCP5, MTND5P20, MROH9, FMO7P, MTND1P34, WIZP1, RP11-510N19.2, MTND6P14, AP000438.4, RP11-613F22.7, GLRX3P2,
RP1-102G20.2, SLC22A12, SDHCP2, OR14K1, OR11L1, KRT82, RP4-675G8.3, RP11-51E20.1, MS4A12, METTL15P3, RP11-448N3.1, SNRPGP5, RPS12P18, RP11-409K15.1, RP11-457D20.2, RPL22P11, AC092106.2, RP11-526K21.2, RP11-809N8.6, OR5G5P, AC079781.7, RP11-263C24.3, OR5P1P, RP11-235D19.4, RP11-19N8.3,
VPS26AP1, RP11-613F22.6, RP11-882I15.1, OR2AS1P, TOMM22P5, PAX6, CATSPERD, GABRG2, OR7E33P, HNRNPFP1, NDUFA8P1, FMO6P, RP11-490D19.8, HMGN2P32, HMGN1P30, OR52M1, AC104297.1, NUTF2P5, RP11-241I20.1, RP11-549L6.2, MTCO2P23, RPL12P31, RP11-697H9.5, ALDH7A1P4, OR52J2P,
RP11-160H12.3, TPT1P10, RP11-59E19.3, RAG1, RP11-293G6__B.8, HNRNPA3P1, OSTCP5, RP11-383B24.3, OR52E2, RP3-452M16.1, PRR20A, PRR20B, PRR20D, PRR20E, RP11-438N5.4, RP11-460B17.1, RP11-467I20.4, GPX8, RP4-635A23.4, AL022345.11, GSTO3P, RP11-214N16.2, C10orf105, THEM7P, PPP1R1AP1,
RPL36AP55, TOP1P1, RP5-884C9.3, RP11-144G6.13, OR4G11P, OR52J1P, RP5-1092L12.2, PRR20C, TAF9BP2, DUSP8P5, CNN3P1, GALNTL5, RP11-666A1.4, RP11-248J23.7, EIF4A1P8, RP11-302K17.3, H3P36, OR5P4P, NEBL, OR4F7P, YY1P1, CDC27P1, MTCO3P39, RP11-301M17.2, RGS7,
RP11-91P24.3, HSD3BP1, OR10V3P, SMTNL1, OR2T35, SLC25A3P1, RP11-395G17.1, RP11-517P14.7, MRGPRX2, TRMT112P6, MEIG1, AKR1C7P, OR10A5, FAM204BP, PPIAP30, RPS3AP40, THAP12P2, BANF1P2, RPS27P1, RP11-310E22.6, CACYBPP1, OR5B21, EIF4A2P2, IGKV1OR10-1, MTND1P27,
AMD1P1, RPL23AP22, C4BPAP2, FTH1P4, MUC7, SDR16C6P, MTATP8P1, MS4A6E, RPS7P9, SFR1P1, TSHB, RP11-348H3.4, RP4-635A23.3, SLC9A3P3, RP11-483E23.9, RP11-345I18.1, RPS20P5, MTCO1P48, RNFT1P2, SCGB3A2, RP11-129O7.2, AC018463.4, AC009237.10, OR2G2, MTCO3P42,
ADGRA1, CABP2, FMN2, ACCSL, ENO4, RP11-349G13.1, RBMXL2, THAP12P7, RP11-193H5.7, HMGN2P13, RP11-119F7.3, KRTAP10-5, NODAL, RAB42P1, RP11-452K12.6, GUCY2F, SCN10A, RP11-432I13.6, NPAP1P3, AKR1B1P1, MCHR2, RP11-312J18.3, PPIAP32, UBE2U, GCSAML

Transcription factor: DRGX (dorsal root ganglia homeobox)
